# mitochondrial electron transport, succinate to ubiquinone

Organism: Candida tropicalis MYA-3404
Source: Gene Ontology annotations
Aspect: biological process
Evidence codes: IEA electronic annotation

The transfer of electrons from succinate to ubiquinone that occurs during oxidative phosphorylation, mediated by the multisubunit enzyme known as complex II.

Genes annotated directly (2):
- CTRG_04772 (succinate dehydrogenase membrane anchor subunit): acts upstream of or within, IEA
- SDH4 (Sdh4p): acts upstream of or within, IEA

Identifier: GO:0006121
Synonyms: mitochondrial electron transport, succinate to coenzyme Q; oxidative phosphorylation, succinate to ubiquinone
Parent terms: is a aerobic electron transport chain; part of mitochondrial ATP synthesis coupled electron transport
